GO term: negative regulation of transcription regulatory region DNA binding
Species: Mus musculus
Database: Gene Ontology annotations
Description: Any process that stops, prevents or reduces the frequency, rate or extent of transcription regulatory region DNA binding.
Identifier: GO:2000678
Parent terms: is a negative regulation of DNA binding; is a regulation of transcription regulatory region DNA binding
Child terms with annotated genes: negative regulation of core promoter binding (1)
Aspect: biological process
Evidence codes: ISS sequence or structural similarity

Genes annotated directly (1):
- Sox11 (SRY (sex determining region Y)-box 11): involved in, ISS

Further genes annotated to more specific terms (1):
Id2
